Incisor
Homo sapiens, Enrichr library Jensen TISSUES

Set type: genes or proteins expressed in a tissue or cell type
Resource: http://tissues.jensenlab.org/

Genes (63):
ACP5, AMBN, AMELX, AMELY, AMTN, ANKRD11, AOPEP, APEX1, BARX1, BCOR, BGLAP, BMP4, CEP70, CWC22, DEDD, DLX2, DSPP, EDAR, EDARADD, ENAM, FANCL, FGF3, FGF7, FGF8, HEBP1,
IBSP, IMPA1, KLK4, MEG8, MMD, MMP20, MMP25, MSX1, MSX2, NANS, NHERF1, NODAL, NOTCH1, PAX9, PERP, PHPT1, PITX2, PLK2, SACK1H, SASS6, SATB2, SCARNA14, SGO1, SHH, SIX3,
SOSTDC1, SPP1, SPRY1, SPRY4, TMEM54, TNFSF11, TUFT1, UCHL1, VMAC, VPS13B, WNT10A, ZIC2, ZNF778
